# GOBP_POSITIVE_REGULATION_OF_NUCLEOTIDE_BINDING_DOMAIN_LEUCINE_RICH_REPEAT_CONTAINING_RECEPTOR_SIGNALING_PATHWAY

Organism: Mus musculus
Source: MSigDB 2026.2.Mm, GO biological process

positive regulation of nucleotide-binding domain, leucine rich repeat containing receptor signaling pathway

Members (8):
Hspa1a Hspa1b Nagk Peli3 Slc15a3 Slc15a4 Slc46a2 Tlr4

Exact source: GO:0070426
